Organism: Homo sapiens
Source: Rat Genome Database disease ontology annotations
Evidence codes: IAGP association of genotype and phenotype

Genes annotated directly (1):
- KIF12 (kinesin family member 12): IAGP from ClinVar; IAGP from OMIM; IAGP from ClinVar PMID:25741868; 2 more

Disease: Progressive Familial Intrahepatic Cholestasis 8
An autosomal recessive disorder characterized by cholestasis and high gamma-glutamyltransferse presenting in the infantile period. Caused by homozygous or compound heterozygous mutation in the KIF12 gene on chromosome 9q32.
Identifier: DOID:9002626
Synonyms: KIF12-RELATED DISORDER; PFIC8
Parent terms: is a progressive familial intrahepatic cholestasis
